Disease: Hereditary Hemorrhagic Telangiectasia, Type 5
Species: Homo sapiens
Database: Rat Genome Database disease ontology annotations
Identifier: DOID:9001906
Synonyms: GDF2-RELATED CONDITION; HHT5
Parent terms: is a hereditary hemorrhagic telangiectasia
Evidence codes: IAGP association of genotype and phenotype

Genes annotated directly (1):
- GDF2 (growth differentiation factor 2): IAGP from ClinVar; IAGP from OMIM; IAGP from ClinVar PMID:23335997; 4 more
